Dmel\CG30403 (uncharacterized protein)
Drosophila melanogaster, TFLink, small- and large-scale evidence

Targets (5):
- CG8132 (uncharacterized protein)
- HmgZ (HMG protein Z)
- RpL34b (Ribosomal protein L34b)
- Sox102F (Sox102F)
- Syt7 (Synaptotagmin 7)
